Organism: Rattus norvegicus
Source: Gene Ontology annotations
Aspect: molecular function
Evidence codes: IEA electronic annotation

Genes annotated directly (1):
- Rngtt (RNA guanylyltransferase and 5'-phosphatase): enables, IEA

GO term: mRNA 5'-triphosphate monophosphatase activity
A 5'-end triphospho-[mRNA] + H2O = a 5'-end diphospho-[mRNA] + H+ + phosphate.
Identifier: GO:0140818
Synonyms: mRNA 5'-phosphatase activity
Parent terms: is a polynucleotide 5'-phosphatase activity; is a pyrophosphatase activity; is a catalytic activity, acting on RNA
